embryonic anterior midgut (ectodermal) morphogenesis
Drosophila melanogaster, Gene Ontology annotations

The process in which the anatomical structures of the anterior midgut (ectodermal) are generated and organized, during the embryonic phase.

Identifier: GO:0048615
Parent terms: is a morphogenesis of embryonic epithelium; part of anterior midgut (ectodermal) morphogenesis; part of embryonic ectodermal digestive tract morphogenesis
Aspect: biological process
Evidence codes: IGI genetic interaction; IMP mutant phenotype

Genes annotated directly (4):
- bsk (basket): involved in, IGI with puc PMID:17915206
- puc (puckered): involved in, IMP PMID:17915206
- Rac1 (Rac1): involved in, IMP PMID:17915206
- tin (tinman): involved in, IMP PMID:17915206
